# GATAD2B (GATA zinc finger domain containing 2B) (part 2 of 4)

Organism: Homo sapiens
Source: TFLink, small- and large-scale evidence

Targets, continued:
DYNC2I2, AMH, STRIP2, ERBB4, ZFHX2, SLC8B1, CCNK, TMEM121B, PRUNE1, COX4I2, PTMA, TNFRSF10C, MRPS7, POLR2H, CXCR6, LPP, ATOH7, RDH10, NTF3, XRCC5, LY96, THUMPD3, C3orf80, CLIC3, RDM1,
MFNG, SAMD14, ZNF618, GLIPR2, DTYMK, PCBP3, RRAGC, EVA1C, H2BC12, MMS22L, FGFR4, AAMDC, RAB25, HSD17B12, ARPC5, PSMB6, PAK1IP1, INSM1, AKAP17A, KAT8, SAV1, TEAD3, TTLL5, MED26, RGP1,
UNC5D, ZSCAN18, EBNA1BP2, URB1, CCDC18, TRAPPC2L, SERINC4, GJA5, LRP12, ITPRID1, PPRC1, NTNG2, DUSP15, RBM34, PTF1A, RMDN1, TMEM267, ZBTB8A, MYNN, CCNG2, B3GNT3, NXPH3, COLGALT1, CD63, ETS2,
THOC1, KDM5C, RMI1, RPS5, SCAF11, RNF24, RELCH, NUDT4B, UFC1, TRIM16, POLR2I, TRMT61A, MSRB1, ZNF461, MED15, FAM20A, C6orf62, CYYR1, GALNT14, GLI3, NR5A1, MISP, KLF7, HEXA, WASL,
HOXA6, NELL2, PGAP4, OXR1, CMTM6, SLC9D1, PNMT, TEP1, GPHA2, MIER3, ING4, GZF1, KLHL31, LIMCH1, VDAC1, OBSL1, CRAT, EPHX3, IFT27, KIAA1328, COTL1, PDCL3, SOX12, RHOV, LDLRAD3,
MTRFR, C19orf47, ZFAND6, NHLRC3, PINX1, MYCN, UBN1, KIF18B, DZIP1L, SLC1A4, ZBED5, CYRIB, NPTXR, CD81, TEAD2, AJM1, SPOPL, CLPP, VPS45, GFOD1, DLG3, ATP11B, BIK, PGAP1, ATXN2,
ST3GAL5, TBX6, TM9SF2, FGD4, EDIL3, HYI, OVCA2, CANX, PGPEP1L, CNOT11, GLB1, CELSR2, TAF6, SYT17, ZNF324, IQCK, DVL2, SHANK2, PIN4, ANKLE1, LOC730098, SHISA3, YTHDC1, TM2D3, GTF2A2,
PPT2, ATRN, EFEMP1, METTL2B, PCDH10, SLC19A3, LMNTD2, RIPOR2, IL2RB, NCK2, TREML2, VPS26C, DHPS, AIF1L, CISH, CERS4, MFSD12, RORA, PXMP4, CHRAC1, PXDC1, PTGFR, CDKN2B, KCTD18, SEC61A2,
UBAP1, TTLL11, MAP3K20, IGF1R, NAXD, BMP6, MAP1B, PRMT2, ALG11, TARS1, H2BC15, RGS19, EDRF1, TRAF1, ARHGEF10, XRN1, DCTN2, ZFP37, INAVA, SPINT1, KNSTRN, CACNB1, DPYSL3, LRCH1, KLHL17,
ZNF771, RGL4, RHOBTB1, CIB1, ELAC1, CCNF, GSE1, CNIH2, IL18R1, TENT5B, HNRNPH2, TMEM198, TFR2, LARP1, NOP53, TBCA, TMEM232, OSBPL2, MDGA1, POU2AF1, TTC36, HBEGF, PAM16, GATA4, ZNF764,
MX2, DNPEP, ACY1, ASCC3, COL13A1, CEACAM7, TPRN, TMEM186, CCPG1, LRCH4, CEP63, CLSTN1, COPRS, EIF2AK1, RPLP2, POLR2J, UBL5, LYPD1, ARFGEF2, PCP4, VKORC1, ZNF714, TXLNA, GRIN2A, UQCR10,
PIK3R4, HEY1, WDR5B, RGMB, ACTR2, RPP25L, NAA10, CENPS-CORT, SUMO2, OR6F1, CFAP298-TCP10L, DOK4, BCHE, CCL3, NASP, C9orf40, ZC3H4, MRPS27, ATXN10, CTBP1, SNX32, TMEM161A, POLR2D, CETN3, PTAR1,
NXPH4, WNT10A, DDX1, KDELR3, NOCT, PIMREG, SREK1IP1, SERPINA10, COL4A4, USP10, PANK3, SZT2, PRMT3, CTNS, PANX2, COL18A1, PLS1, GALK2, RASGEF1A, VCP, PIERCE1, EPHB2, OSBPL6, TMEM141, DEPTOR,
ANKIB1, SLC52A3, SPTLC1, DCP1A, PPM1B, ZNF33B, PTPN23, IFNLR1, ZPLD1, FMC1, EDC3, CWC15, BIN3, PCM1, NOL9, ACSF3, SLC35C1, BNC2, PTHLH, RIPK1, UBE2D3, DMTF1, RPS14, AMDHD2, SEC31A,
JPT2, DHX57, CCDC186, ARFGEF3, MLXIP, SLC25A5, GALNT2, ARMC12, ENG, MED8, SPATA12, UBE2D1, NEK11, TFF2, POMZP3, DIS3, NACA, ZDHHC2, PSMD4, ZNF317, IFT70A, RHBG, RPS15A, REEP3, ATP13A4,
ACVR2A, COL1A1, FCRL6, PDRG1, ANGEL2, TRIM56, COL8A1, TSEN54, RGS16, SLC25A53, S100A12, CC2D2A, MTG2, CYP8B1, ZSWIM1, TMEM169, FAHD2A, TIMM22, SPIN3, GNB2, LRRN3, BEX4, SAMD10, STYX, TMEM88,
PHF7, MAPK1IP1L, ZNF837, GATA2, RCHY1, SOD2, CAPN15, MTAP, NYAP2, C17orf100, GPR61, LYSMD1, EXT1, TPM3, BLCAP, SQOR, HAPSTR1, SCN4A, NT5C1A, YBX1, SREK1, ATP13A3, MAP9, LMF1, SPNS2,
FANCB, KGD4, ATP6V1B2, TRIM69, EIF2AK2, TRAPPC3, ATG7, AHCYL2, AARS1, NIBAN3, CCNT1, ITGA4, PPM1E, ZMYM3, NOLC1, GGA2, WHAMM, GABARAPL1, SEC11C, ADAM17, MRPL15, ARL8A, ING3, SYNPO2, NUP37,
TIMM50, CWC25, VPS13D, FRYL, BHLHE40, WDR73, MARF1, COQ4, TGFB1I1, ZNF436, ITGA9, CSGALNACT1, NOL7, HNRNPAB, HES2, DNAJB5, SMIM22, DNAJC5G, BARX2, AGXT2, CUX2, ESRRB, CNNM3, TDRKH, ZNF462,
SPACDR, LOX, RAB2B, DCTN1, VMA22, PWWP2A, DUSP10, SAMHD1, MPLKIP, MIPEP, NECTIN4, CHTF8, SHROOM1, PRAF2, CENPW, ACOXL, FAM171A2, UQCC5, CBFA2T3, TEX53, TBL2, TAF1B, MTARC2, PON2, LYRM2,
ANO6, APEH, STC2, POLR1G, GADL1, BAIAP2, SIRAL2, BBLN, BTBD3, PDE2A, HIF1AN, DECR2, HYPK, EID1, LDLRAD1, MAN1A2, PDCD6IP, SEZ6L, SEC62, EIF4A3, PGAP2, SIAH2, FANCL, UQCRC1, ZNF394,
LRRCC1, FSD1L, ZSCAN21, CEP170B, MSI1, RPS6KA3, TMEM175, DHX35, FGL1, NRDE2, PARP6, DIDO1, COASY, NAA20, ANO4, CX3CL1, MSH3, EXOC4, WNT5A, NUDT18, XTBD1, ZNF536, STUB1, STARD13, CC2D2B,
EPHB1, KIAA0513, LRATD2, C2CD3, ZNF655, RPL39, FAM234B, PIM1, PTPN3, GPN1, ANXA4, NPPB, RPRD1B, GEMIN6, USP5, NPEPPS, RRBP1, LPIN2, COMMD6, GOLT1A, KIF12, ADAMTS17, SLC43A3, KANK1, E2F4,
SCGN, MRPL21, NDST1, PCK1, POLB, NDFIP1, SLC61A1, PGA3, ACADS, ZNF713, ZNF205, PTRH2, NIPAL3, LRRC56, NONO, CYP1B1, P4HA1, UBIAD1, PRRC2C, DPYS, ELMO2, CANT1, MCTP2, TINAG, MCTP1,
RAD51C, SRSF11, TMEM78, MARK2, HMGCS1, PLPPR3, CNTROB, CCNT2, MICOS13, GRM8, CLPTM1, MREG, EFHD1, LRP1, PRDX4, SGMS2, GRIN2C, TPRG1, ITPR1, CCDC146, PLEKHA8, ZNF30, INSIG1, ZFP91, QRICH2,
LAMC2, MIA, PFKFB2, PTGR1, TMEM177, FOXD3, FCSK, POLR1H, GAD1, RNF222, MRC2, SEZ6, NEK4, XXYLT1, SAAL1, KRT10-AS1, TMEM129, MRGBP, RIOK3, NSG2, SLC50A1, MRPL46, MMP13, ERP44, SNTA1,
UCN2, NKIRAS1, ZNF623, SLC19A1, GTF2H1, KRTAP3-1, PASK, RHOU, GNAT2, CAD, HTR5A, AVPR2, FADS3, HTRA3, RBM4B, SDCBP, ATOSA, PDGFA, CDC25A, PLPPR2, TRPC4AP, CRHBP, FAM135A, MED30, ARFIP2,
ISOC1, DORIP1, KLHL6, FAM199X, TNPO2, PTPDC1, SOX6, TNS1, LTBP1, KCNH3, C1orf210, ITGA2B, DIMT1, FBLIM1, RING1, KMO, SYT3, DUSP3, LRIG1, RNGTT, AKAP13, CAST, ADM5, PAPSS1, TRAPPC2B,
ZNF333, PRAC2, GJD4, SLC35F3, PAX4, LUZP1, CTBP2, FAM81A, ALKBH7, MIDN, STARD5, LHX9, PWWP2B, TANGO6, UPRT, DBNDD2, GDI2, PGGHG, KLHDC4, BTBD1, ASF1A, STKLD1, MMP25, MTMR4, ATXN7,
SMIM12, EIF3F, FAAP100, HNRNPH1, MROH2B, EIF4E2, PDIA3, ATP6V0A1, BTG3, RAB11FIP3, EPB41L4A, WDR44, SELPLG, RAPGEF3, PACSIN1, SGO2, DPH2, ACOX1, TMEM132A, ZNF233, SLC35E1, UQCC4, IPPK, CLMB, ZC3H14,
PEX5L, USH1G, ADAMTS10, DLX3, TMCC2, CERKL, SSR2, PPID, RBAK-RBAKDN, TMEM105, RRP1B, KRT18, MMP1, PHYKPL, MALSU1, TCAF2C, PGBD2, RCN3, LEPR, ALPK1, APEX1, KRT19, VCPIP1, PCLO, TTPAL,
XRCC2, MYPOP, TRGV4, DPP8, USP21, ASRGL1, LIMD2, RBP1, EPC2, SH3GLB1, MT-ATP8, ILF3, TBPL1, MGAT3, NAPRT, GNG10, PAFAH1B2, TBC1D13, ZYG11A, MPV17, PEAK3, EXOC2, RPRM, EOLA2, TOP6BL,
NDRG2, SZRD1, SLC7A1, LURAP1L, CACNG4, LIMD1, ASXL1, VAMP3, PEX26, ZNF772, ATP10A, SESN3, ACO1, AQP5, CRACD, PDF, CUEDC2, PUM2, AFDN, ARF4, PPM1G, SMIM15, EDF1, RBPJ, CERS5,
HAP1, LRRC46, XYLB, NFKBIB, MCAT, TRIM52, UBQLN4, SERTM1, POGK, TMEM50B, PSMB8, CLCA2, ARHGEF12, RHOA, HAUS3, DRG2, IPO9, NME2, SULT1A1, FGF12, FSCN1, TRAPPC12, HYAL2, NFATC3, SLX4IP,
PLSCR4, HACD4, SEMA4D, ARHGEF40, SFMBT1, GJA3, ARL4A, VPS9D1, GABARAPL2, SPINT2, UNC13D, CEP152, TMEM63C, VDR, ZNF785, TGFA, LRRK1, CHMP1B, SETD2, SMIM30, C20orf204, ZNF511, KBTBD2, ALG12, NACAD,
NPAS1, SMARCC1, NIPAL1, MCU, IRF3, ASTN2, BBOF1, RNF170, SULF1, ARL9, AMPD3, DAB1, DNAH2, ZNF641, C12orf43, NXPE3, HDAC3, ZC3H18, C2orf72, GUCA2B, ZNF608, MISP3, ZNF70, IMPDH1, MARK3,
SPEG, KIZ, PLK1, IFI35, NDUFA10, ZKSCAN7, CAMP, ZNF853, ZNF425, PDLIM2, STRADA, NCOR2, NXNL2, ADAMTS19, TIMM10B, CD302, ZNF512B, RFX3, TSLIG3B, C16orf46, DDX17, HPF1, CHML, HMGN3, ANXA2,
GTF3A, RUNDC3A, ZNF879, DUS1L, DNAH11, IL5, ATM, RAB7A, FASTKD5, SLC35B3, DNAJC5, TBC1D23, LTAP1, TESMIN, TSC22D4, THG1L, SSC4D, HSPA4, DUSP2, CDKN3, AQP10, WIPI1, DAZAP1, PSMA1, SH3RF1,
LRRC23, TSC22D2, ORC1, NREP, PCCB, TMEM160, DEPDC7, PHPT1, ODR4, DYNC1LI1, VSTM2A, ELOF1, DAND5, FBXW11, PDK1, C2orf76, SELENON, HLTF, TARBP1, MOCS1, LRRC58, CAP1, CLIP2, ABCA8, LLPH,
CUEDC1, DENND6A, EIF4E3, DHX38, RAB18, PEX14, PALB2, DHDDS, KCTD19, CADM2, SMOX, TSPAN31, PER1, KLC4, DRG1, IRF2BP1, DPF1, CCNA1, TRUB2, CCDC138, MAP3K1, PRMT1, OARD1, ODAD3, DCP1B,
HMBOX1, FHOD1, GPKOW, AGPAT4, ADGRG6, PPIG, NEK7, IL15, FAM124A, NDUFS2, TAOK3, SRP9, PSME3, ATPAF1, PPP1R26, PADI1, PUF60, TSR3, ADPGK, FASTKD4, ZDHHC9, MAP3K5, TNFAIP2, SHISA5, OTUB1,
SMAD9, PIBF1, NR6A1, SLC44A3, SYT12, TMPRSS4, CLCC1, RPL38, CCDC88C, KANSL1L, KEL, ZNF689, INSYN2B, IRX5, RNF207, ACYP2, HSD17B4, PIWIL4, POMGNT2, OAZ1, CALCOCO2, DRC12, CXorf58, SMNDC1, ARHGAP6,
MYL5, PARP16, H2BC11, RSRP1, TRIM68, TRPT1, NTNG1, RAB8A, ERVW-1, TCF3, SGF29, DNAAF11, CYCS, OPRK1, AP5B1, ELAVL2, POLR1C, C3orf18, URAD, FBXO34, SHISAL2A, ARMC1, ATP5MK, PALLD, NSMAF,
AMFR, RAB27B, KRT10, IDH1, ACADL, FANCE, F2R, RBM47, POP5, UIMC1, ISOC2, EXOSC3, RBM15B, MKRN3, C2orf15, SHROOM2, MYB, INPP5B, TTLL6, SEC24B, TBCD, ZNF432, CMPK2, NPB, PSG5,
ZNF397, COL12A1, HMGN2, CNNM4, NSMCE4A, ZNF692, NOX4, KLHL36, KCNK1, SETD3, PRDM11, URGCP-MRPS24, IL16, MESP1, LCP1, GRHPR, CNN3, SDHAF3, SLC10A5, NRXN2, RFC3, PNPT1, GRIN3B, PNPLA7, DNAJC30,
TXNDC17, CYP3A43, TRIM38, IL12A, CHD7, MICU1, METTL22, PIN1, CIB4, DNAJB2, SIN3B, FAM229A, VCPKMT, FBRSL1, ITK, RBM41, VPS13A, PHF13, TSPAN17, DET1, ALG10B, ZAR1L, MAVS, BMS1, ARRB1,
SCYL3, HIF1A, SLC25A6, LENG8, KIRREL3, STOM, CMSS1, TANK, MUL1, BBC3, GJB6, RSPO4, GCNT2, DAP, C6orf163, ORAI3, STAT5A, CDH1, NFKB2, RNASEK-C17orf49, RPS6KA2, CPPED1, LARS1, SLC16A10, RPL32,
VPS11, AGT, OBP2A, SEMA3D, CMC4, MKS1, RAB40B, PDSS2, MRM1, CACNA1E, DDX41, CTSH, KLK11, SH3GL3, GARS1, NOVA1, HOXC4, MAPK11, SIX2, POR, DAPP1, ZBTB14, GMPPB, TESK1, PHTF1,
KLF1, ARRDC2, PGBD4, ARHGEF4, CEP76, WDR19, ZNF268, CPT1A, PTP4A1, ZNF195, TMEM106C, LCA5L, ZMIZ1, CLMN, SFT2D1, DDX19B, MDP1, JRK, SMIM10, CLEC16A, NFU1, KCNJ2, CYP2J2, RAD21, AHCTF1,
POLR2K, SCAF4, ADA2, TLK1, RTEL1, SGMS1, THPO, CPT2, BUD31, TNFRSF11B, SP140L, LRMDA, UST, ZBTB12, EMC1, H2AC25, GFER, ABHD17A, MYO1H, WDR35, TERF2, WDFY2, GINS2, KIFBP, POTEF,
TACC2, P4HA2, TMEM238, MTCH2, WASHC3, KIF1B, EXOSC5, FADS1, TMA7, MRPS16, CFAP74, YIPF7, KIFC2, APCDD1, TBC1D10A, MAEA, ARMCX5, CCDC86, UTP18, GJB5, DKK4, SPNS1, C18orf21, C5orf34, GALNT10,
KDM8, ZNF221, ATP5MF-PTCD1, CA14, NGFR, FHIP2A, MRPL20, SLC39A10, MYO15A, NFKBIA, SARM1, SHKBP1, H3C1, ZDHHC1, FLRT3, AIFM1, KLHL18, SEMA5A, MAPK10, EHMT2, QPRT, DOP1A, PPP1R36, MATK, TNRC6A,
MCRIP1, BOLA1, POLG, RIIAD1, SEC63, TMPRSS13, SAMD12, CDC37L1, TACC3, RSBN1, CEP89, OSBPL11, RMND1, KMT2B, ADGRA2, LGALS9C, RTN4R, KLF5, CAMSAP1, OSMR, EIF3J, NUDCD3, ATG2A, FBXO4, GATAD2A,
RETREG3, BIRC2, CDC42EP1, CCDC9, NDUFS5, ZNF577, TMEM139, GEMIN2, XPC, SETBP1, KNDC1, NBPF14, DYNLT4, KIF5C, MCRS1, STX18, NRDC, CXCL3, SIPA1L1, KNOP1, CEP43, C1orf198, JUND, BBOX1, USP41P,
ZNF571, PEX10, CD151, ITGB8, PXT1, ST3GAL1, MFGE8, CHERP, SPATA20, OSGIN2, PEAK1, GCA, CHMP4B, GATA3, ICMT, GGACT, IFTAP, HS3ST1, PCBP2, HCK, HINFP, INCENP, ATP5F1A, MPHOSPH10, PORCN,
FAAP24, PANK2, SLC5A1, C18orf32, FLNA, PLEKHG3, CRISPLD2, MGLL, OTOG, SH2D6, S100A9, PIGN, SCRN3, IDE, CCN5, FRAT2, HSPA14, AGO2, CMPK1, MFSD11, MAPKAP1, ZMPSTE24, ENO2, FKBP1A, NUP50,
RPS26, TRIM4, CDNF, CARD8, PSTPIP1, SSBP1, VPS26B, CSPP1, UGT1A3, NHSL2, SRM, ANXA7, NUDT13, CYP2E1, ZFYVE21, IL20, NKX3-1, TBC1D9, PHF10, JAGN1, CSNK2A1, NR1I3, ODAD4, INCA1, PKIG,
TM9SF3, SLFN12, ZFR, PHYHIPL, KCNK15, AFP, EBF1, CD109, MLIP, CRABP1, CLCN7, PRR13, MCMBP, MAF, RAB11B, TCTN3, DIAPH1, AACS, SBNO2, ALOX15, APOBEC3H, PAQR3, ZNF678, FKBP9, PFN2,
AFAP1L1, PAH, ABCA7, ZNG1A, LIAT1, BAX, TAB3, SERHL2, ASPN, PDILT, LRRK2, EDEM2, KLHL23, ADGRE3, SMC6, ZNF790, KIAA0825, ATXN3, PIP5K1A, RTF2, UBXN11, WNT3, LTK, PTPRN2, VPS37B,
EFEMP2, ETFBKMT, CEP135, PRR14, SLC1A3, NET1, R3HDM2, SYNGR1, CALM1, IGLV11-55, PSMC3, RAE1, CBL, CBFB, THUMPD1, TRUB1, SLC26A6, MOAP1, SETD5, CST3, USP19, TNFAIP8, OLIG1, ARPC5L, UBAP2,
LYVE1, KRABD3, POLR1D, JAK1, SKA2, IGLV1-36, INKA2, MIDEAS, KIAA1671, SRSF1, UBE2D2, HSP90AB1, RXRA, SLC6A6, FARP2, POLD2, ALDH6A1, TMCC3, COL20A1, GRAMD4, ZNF148, ZNF532, ARL15, CTU1, SPEN,
SF3B4, ANKRD9, C17orf58, SLC39A13, PTPRT, ZNF829, MTLN, PHF11, DUSP14, SASH1, ZEB2, BTBD2, VPS37A, VIPR1, REEP1, PAPLN, HOXD11, TSTD1, TTC19, CDR2, MRPL57, USP47, SNRNP70, ENTPD6, RFX1,
CHIT1, CACTIN, FGF6, PI4KA, NLRC5, ANAPC10, FAIM, SYNE1, GEMIN7, ZNF527, RND3, SECISBP2L, IPMK, CELA3A, GSN, ZNF606, KMT5C, CTIF, MBD6, GNG8, TRIAP1, ATF2, MPI, BCL11A, SPAG7,
EMP1, ZNF778, ZNF782, FUNDC2, TTLL7, ARK2N, CUTA, NSUN2, ARHGEF37, AKAP11, PSMB4, C5orf47, RAB2A, STX10, TIGAR, ANKRD28, CDCA7, ZNF561, FBXO38, CTCF, ALYREF, KCNV1, ATP13A2, NAP1L4, TIPE1,
CCDC117, PJA2, UBE2R2, POC1A, RALGAPA1, SETDB1, KIAA1549, CHST8, P2RX5, MTMR11, ACAD11, GLRA1, LZIC, SLC6A12, ELN, VTCN1, DKKL1, CCDC90B, TACC1, AQP7, TAF13, HES1, LMBR1, FAAP20, CEBPD,
GNAI1, PDE8A, GRIP1, SLC20A2, TOGARAM2, PPM1K, NPM3, RAB19, SPACA1, NFIC, CEP162, TAF10, RNF19A, SH3RF2, ANKRD23, SDK1, CHD1L, AIFM2, RSPH6A, PRRT2, C17orf67, PIP4P1, STAP2, PRDX6, IRF7,
UNC5A, ARHGAP22, CDKL5, RBM8A, HNRNPR, BOP1, CEACAM19, ZNF215, EED, TTC8, SH3BGR, CDS1, JAG2, CORO1A, BST1, DDO, H1-3, RPL10A, GAS2L1, NAT10, CNTNAP3, TTC12, DHFR2, HK1, ICE1,
ATAD2B, SPSB1, ITGA11, APTX, LATS2, SIRT1, FNBP1, LRRC15, CFAP68, ANKRD27, EXOSC1, TSEN2, STX19, YKT6, CDK7, FAM234A, PRPF31, SF3A3, TRMT10C, B3GAT3, PROX1, GINS1, OPA1, CDH17, KSR2,
PPP1R3G, IRX4, NAV1, DUSP19, ZKSCAN4, TAP2, ETFB, PRKCD, UQCC1, C9orf152, RITA1, CPM, NDUFV1, SCAI, STAU1, KDM3B, NPY1R, UGT1A1, PFKP, KCNJ11, ADAMTS2, IFT38, ARL2BP, PTRHD1, PPP2R5B,
DRD3, ATP5F1E, BROX, MIF4GD, FAM156A, H2AC6, RBMX, EPHX1, ATP5ME, SIX4, TMEM184B, VCF2, ZNF568, METTL26, SPR, HES6, NOC2L, CLSTN2, MIER1, MET, H2BC13, FILIP1, TAS1R1, ZNF365, NUP54,
SLAMF6, ZNF668, CES2, PANK1, ITPKC, SEMA3F, MIS18A, DNAAF5, CDC26, C1QTNF1, RAD52, POFUT2, PAM, ADAMTS12, CAPN14, DCAF12, RNF8, ERCC8, ESCO2, OTUD7B, ARL4C, POC1B-GALNT4, MGST3, TYMP, CYB561D2,
NAF1, CENPU, LSG1, NUMBL, PTPN11, OBSCN, IRF8, RAB13, FHDC1, TMC1, LYSMD4, SNAPC4, PSMD5, AMMECR1L, PLAC8, SMIM29, THAP8, PEX1, PPM1A, IDH3A, APOBEC3B, HCN3, CR2, ULK3, TRIM36,
CPSF6, FAR2, SEC14L5, RPS29, ATP12A, SF1, PSCA, MPP7, PDCD2L, FRMD8, MIR1915HG, PNPLA8, SPDYA, GTF2E2, TGFB2, ABHD1, ASPM, ATP5MG, UTP6, PLPP1, DDB1, BOC, CLPX, LPAR5, WDR12,
RPL37A, TAOK2, TECR, SNRPC, ADAM15, NME6, TNFAIP3, SNRPA1, VPS4B, FZR1, ATP2B2, CHKB-CPT1B, PRICKLE1, PLD1, CALM2, LOC102724159, UBE2G2, CDKN2A, PINK1, ARID3A, ACBD4, TMEM268, RBFOX2, CRTC3, COX7C,
TRMT10A, RPUSD2, RNF19B, INO80, HOXA9, EML1, GPR21, CENPF, ZBTB16, PIK3CB, KCNG1, FAT3, EMILIN1, TMEM120B, KMT2E, APPBP2, FSBP, NDUFA11, LTBP3, CCNP, ZBTB43, SEC23B, CIBAR1, HDHD3, TSLIG3C,
PRCC, INTS5, UBR2, SMIM13, ATG13, PRDM5, SLC4A8, NT5C2, CEMIP, TMEM106A, TRMU, NPIPB8, ZNF229, BPIFB1, ZMYM4, TRIM8, WEE1, RUSC1, PTPA, KCTD20, BBS1, TMEM242, ST3GAL3, SLBP, PLPPR5,
TMEM209, SCRT2, MBNL2, CLPSL2, SLC25A48, FOXO3, ZC3H12A, PTPRB, EIF3B, ADAMTS9, KLHDC3, ZBTB18, PIEZO1, SEPTIN1, ELMOD3, SNAPC3, CTSO, ATIC, MROH1, GATC, VEZT, APOL3, LDLRAP1, TNNI3K, KDM4B,
DUSP5, B4GALT1, ERLN, PPP2R5A, TLX3, CCDC122, GALNS, MFAP3, CEP57, NUP35, SNX5, ZNF383, PTBP1, POLR3D, TPRA1, UPP1, RNF185, DLGAP3, AP2A1, BRME1, TGFBR2, NRL, REPS2, PC, EIF3M,
BORCS7, FKRP, CCDC82, DDX55, IFI27L2, METTL5, PRR3, IGLJ5, PPM1F, NWD1, WBP2NL, CEACAM21, PAK2, CNTFR, ARHGAP17, GID8, NPLOC4, TMEM167A, HSP90AA1, ABCA3, ATAD2, UBE2E2, ZNF880, LIMK2, UBA6,
SATB2, POFUT3, EFCAB3, THAP1, YTHDC2, RPL27A, MED13L, GPER1, IGSF9B, PCOLCE, A1BG, LMNB1, U2AF2, DCXR, CYLD, GLB1L2, RPL7, CILK1, RBMS3, IL33R, HLA-B, CCNJL, CRPPA, NELFA, TFAP2A,
ZNF786, PDZD8, SOCS2, ZSWIM9, OTOP2, ACP2, RFX7, AHR, GFOD2, SMPDL3A, CECR2, OTX1, EIF4E, PFKM, GLYR1, SHBG, FAM161B, POU3F2, TYRP1, FXYD7, PTPRS, ZNF586, ACOT2, SPIN2B, EPRS1,
VSTM2L, WRNIP1, ASPHD2, DGKI, PARP9, TRAK1, CASP8, CDH8, DMTN, GGCT, NUCKS1, PLXNB2, H2BC18, MYO9A, CEP112, APBA3, VPS16, RFC5, CHAF1A, AGPAT5, UAP1, TBC1D10B, TRIM35, CLINT1, EPHA3,
GMPPA, CALR3, PIGW, MICAL1, COPS2, CAPZA1, KPNA7, ZNF57, SUPT6H, DAG1, PLXNA3, PAFAH2, GEM, UBC, FAM149B1, ZNF518A, UTP11, E2F8, IPO7, CDC42EP4, EXOSC10, TMTC1, PRDM13, VANGL2, BFSP2,
DLX6, TMEM210, EXOC1, OTOP3, NDUFA12, ILKAP, NTHL1, ZNF846, PPP1CC, SALL4, KLK13, LOXL2, TRBJ2-4, ARSD, RGS9, LARP1B, AFF4, NFATC1, F8, BRICD5, CTNNA1, HCN4, SPART, TMEM182, WIZ,
LIX1L, PHF5A, RREB1, PDZD9, CDC42EP2, RALGAPB, HOMEZ, AKIRIN1, PHC3, ARHGEF6, PPP2R5D, SHLD3, ZNF141, TMSB15A, TRAF4, CFAP410, SNX18, DIP2C, PCMT1, IQCB1, TSNAX, SAA2-SAA4, CBX8, ZNF596, FIZ1,
SSH1, TRMO, ZNF487, E2F7, HOOK2, ANKRD36C, STAMBPL1, OSGIN1, MS4A1, MAN2C1, MOSPD2, SLC35D2, ZSWIM7, WDR97, FLVCR2, CNOT7, CRIP2, MED13, TRNAU1AP, STOX2, GLI1, COPS5, KANSL3, VILL, ZNF709,
SLC6A8, PNKD, ZDHHC14, RAB3IL1, NFE2L2, WDR82, ZC3H15, CLTC, MRAP2, KRI1, DSE, AP4M1, MIOS, TUBG2, MALT1, STT3A, SMAGP, MCCC1, IL12RB1, FH, CAPN8, SOX18, TSG101, NOP56, ERICH5,
EMC2, ZBED4, CDKAL1, ATP6V1H, QPCT, DCAF1, DNAJC7, C2CD2L, LRRC7, CEP20, ZNF285, EGF, PLA2G4B, SNX27, NUDT2, EXOC6B, SLC25A24, MICAL3, MED24, CTTNBP2NL, DRC7, TSPAN7, PDGFB, SCML1, UBR1,
P2RY6, CISD2, PLSCR1, CSTF1, LAMB2, ERFE, ITGB2, TACR2, NRG3, CCDC17, CXCL1, RTN4IP1, TIMM29, SLC27A5, ARHGAP31, GTF3C1, OVGP1, TSPAN2, SEMA4F, COMMD1, MUC16, CAV2, KDM1A, DAPL1, TESC,
NDUFB3, MOSMO, CCN6, SFXN1, ZNF844, AGPS, USP44, BAMBI, RABGAP1L, ANXA13, KIRREL1, MAP1LC3A, AZIN2, SCO1, ADAMTSL3, SPRYD4, FOXJ2, BECN1, ATP8B3, CLYBL, LRFN4, SEC24C, GRAMD1B, FBXW5, PCSK4,
MACROH2A2, SLC25A44, NDRG3, SUPT5H, NME5, RMC1, ALG13, RSL24D1, SUCO, C1orf56, ARV1, ANAPC5, KIAA1586, MAN1B1, THOC3, METTL25, SNAI1, TGDS, CIP2A, AFG3L2, IGLV7-43, AZGP1, ZNF398, CCDC120, CDK5R2,
ARHGAP10, PCYOX1, DEFB124, ELOVL7, ZNF808, TMEM255B, LRRC8C, SCG5, JAG1, GALNT12, MTSS2, TEX30, SNRPF, STPG2, SERPINH1, COQ2, CHSY1, MCC, FBXO47, HAUS8, PPP6R2, COQ10A, RAB4B, ZNF607, FBXL6,
CHST11, ACAD8, ZRANB2, MAN2B2, TUSC2, MYH11, FOXRED2, ZFYVE9, MADD, KRTAP4-8, AAMP, ELOC, PCSK7, ZBTB9, CLASP1, SULF2, RBMS2, CRK, VPS29, LUC7L, GPD2, UFL1, DTX1, RHOT1, BCORL1,
CFAP210, GUCA1A, SPIN4, FZD9, RHOB, BLOC1S1, GBP1, KISS1R, MANBAL, MRPL11, GLDC, MYO5B, E4F1, ZSWIM3, MTHFD2L, PLAA, MED14, KIF18A, FANCG, ANKRD13D, DNA2, NEFH, PDE1C, TIRAP, TNRC6C,
ASIP, ADI1, ZNF83, C19orf48P, RAD51D, GGT5, INSRR, NOB1, CRYM, HGFAC, FAM162A, CACHD1, SHOC2, MAD2L1BP, UQCR11, UBTD2, ABHD3, DGKE, RNF146, IGLV3-27, ASS1, MRPS34, REV1, RBBP9, ALDH3A1,
LDAH, TSLIG2, ADCK1, CX3CR1, PICK1, PIK3R6, RNF5, PRDM7, ZNF48, SWI5, ZNF211, SS18L1, CRYL1, GPANK1, BRK1, KCNN1, STYXL2, MVB12B, EPOR, DNAJB13, RELN, LGALSL, KIF1C, RPL36, SLC35F6,
FAM53C, POLR2F, ABHD4, ARSA, LZTS3, SLC52A2, MASP1, HDAC1, MRPL45, ASF1B, ZNF675, MAPK8IP1, ZNF165, CLP1, SMIM3, LMNA, YBX3, OFCC1, MED21, ZBTB34, MCM2, SND1, SERTAD4, TLE6, ULBP2,
MARCHF10, IL17D, LONRF1, GGN, CCM2, PSMA6, CYP3A4, GNAT1, NCOA1, KCNMB2, TRPS1, PSMG2, ZNF444, TAF11, EIF2B2, PIAS4, KCTD16, KIF3B, S100PBP, PCDHB13, ATG16L1, CORO6, PHF24, MBD2, NKX6-1,
CLTA, EEF2, MT2A, ABLIM1, GPHN, ABAT, RTN1, LRRC24, NFKBIZ, RAB32, ENTPD8, RBM10, HTR1B, ACOT6, TUBD1, NAGK, ZSCAN26, GPR37, KLF13, ZFAND3, BMERB1, PPP2R2D, RAB28, CHCHD4, ARL6IP6,
CHMP2B, NFKBIE, SANBR, IFT54, LZTR1, DPY19L3, SPIRE2, POLR1F, MUC6, GMNN, S100A1, CFAP73, NDUFA13, RBL2, PTAFR, C5AR1, RFC2, D2HGDH, TMEM147, LTBP4, ALKAL2, AK3, SKIC3, ZNF441, MYO10,
SDF4, SMC3, WBP1L, VWA5B2, RARA, USP42, INTS12, GALNT13, CERS6, ARL13B, MRPL2, SRSF2, SC5D, TUBB8, PHOSPHO2, VSIG10, POMK, NFIL3, ANAPC11, ROCK1, ZNF585A, OASL, SNRPB, TDRD10, PRSS23,
STAG3, JPH2, ANKAR, AP2B1, RBPMS2, TMEM102, CENPK, MED20, CLPS, TICAM1, WDR86, PSMD6, ST3GAL2, SUB1, TULP3, PLD3, SYMPK, GON7, DNAJC2, PRH1, TFAP4, PRSS27, MBNL1, ZNF292, ACBD6,
EPAS1, UBL4A, MED28, C14orf93, RAD9A, ADAM8, CIRSR, XPO5, SLC5A2, SLC17A4, GPR148, GKAP1, GGA1, PRTG, LRRC8D, COG7, VEPH1, SPRED3, KLHL7, CKAP2L, PLOD2, SNAP47, TEKT3, TWF1, HDGFL2,
IMPG1, PCBD2, FRMD6, RFX5, RASGRF1, C12orf57, TMEM171, ZNF3, WDR74, RANBP6, SMIM10L1, NUP153, PKD2, RGL2, KBTBD11, PPARGC1B, NDUFB1, SLC25A29, MRPL16, PKP4, WWTR1, LAMP2, DPP4, PRICKLE2, RAB11FIP2,
ATP9B, SYTL2, NAA15, MRI1, CD48, GIT1, NCAPG2, PIGL, HSF2, AGFG2, C15orf61, CD300LG, UBE2U, FAM174B, CHRD, SH3TC2, YIPF2, CD19, PLCL1, PHAX, DAGLA, BASP1, NRIP1, TCF20, RCSD1,
POGZ, CBLN3, TMEM79, OSR2, IGFBP5, CPLX3, UBL7, TAFA4, SHCBP1L, ZNHIT6, CHRNA1, TSACC, ZFP90, ANXA6, ART4, ITPKB, MECP2, BGLAP, CDK5R1, DNLZ, SLC46A3, EIF4EBP1, ZSCAN23, SCEL, SLC27A6,
SLC38A10, LETM1, KIF2A, ZZZ3, PPP1R3B, UBASH3A, TWSG1, MRPL38, ICA1, SETX, GCAT, SELENOP, SMARCA1, CDC7, SEMA6D, LONRF3, DDR1, RARS2, IFT172, EBI3, ATP6V1E1, BLOC1S5-TXNDC5, ARL2-SNX15, MLEC, NUB1,
GPR107, CYP7B1, RBM17, MED25, DCST1, CRACR2B, MTX1, FNIP1, DNAAF10, GART, CBY3, BBS7, PROM2, CDC23, ICA1L, IDI1, ZSCAN30, SLC26A2, RTKN2, CASP3, ALOX12B, ZNF8, MAGI1, PIP4K2C, BIN1,
RPS19BP1, GMPR2, PCDH9, TP53I13, SH3GL1, NPM1, CLN6, RPL37, DOCK2, TPBG, LTV1, GPSM2, ZNF286A, DHX33, TAFAZZIN, DDHD2, PAQR5, CHD6, NRF1, SLC41A2, GPR63, HSD17B6, VPS25, CEP128, LDHB,
PPP1R13B, ANXA3, BCL9, FZD1, ISYNA1, INTS9, GATAD2B, EIF3E, QSOX1, GTF2B, TMSB4X, PSPH, SAXO6, MGAT4D, CNRIP1, QTMAN, HEMK2, TTYH1, COX6C, CCN1, HPSE, DIRAS1, PKP1, CHMP5, CSPG4,
AKAP5, RAD51AP1, HIBCH, OSBPL5, MPP1, DNAJB14, GPR78, PLA2G12A, MARCHF5, CZIB, CTSE, ZNF235, HES5, MORF4L2, PARP11, TNNT1, DMXL1, CDH26, ARHGAP19, OLR1, CCDC32, ALPP, TMEM205, PFKFB3, ANAPC1,
IST1, GP2, AVEN, CT62, MUTYH, C1QTNF3, SART1, LUM, TOE1, COL27A1, HPS3, CFAP36, ZRANB3, SLCO3A1, TASOR2, BCL7B, TEX261, PTPRJ, CNTN5, METTL14, PLAT, KLHL21, AP3B1, ACTB, GET1,
GDNF, GAB3, CNTRL, TMEM222, POLR3E, STRN3, IGLV1-47, XPR1, EMC10, MTO1, SYT10, TSPAN9, FSAF1, LASP1, ENTPD3, PPP1R15A, OBSCN-AS1, RPA2, MSL3, ARHGAP39, TMEM161B, PLCD4, VPS28, RNASEH2B, CDC20B,
ABHD18, RSL1D1, DSC2, SLC25A36, KCNQ2, AKAP1, ZNF524, MIA2, LUZP4, TTC4, TRMT2A, SPOCK2, KLF10, POFUT4, GPR137, PRR19, ZNF225, C19orf81, PPP1R35, FBXO8, ARPIN, LENG1, SSR1, UBR4, PXYLP1,
SUSD2, ITGA5, MYOM3, DDX3X, NBPF26, GAL, GCDH, RTF1, BOLA3, MAP4K5, GRTP1, ZNF274, TMSB10, WDR89, MKI67, RCOR2, TTLL3, RSPH4A, CRIM1, ACOX3, PPIL1, BORCS5, CISD1, CD82, ACOT7,
TCIRG1, NCF2, IGLV1-51, TXNDC15, TNC, TCTA, DNAAF3, DENND5A, YJU2B, LIF, PDCD10, HUNK, CAMK1D, ZSCAN29, ALX4, LXN, SCN8A, TTC27, ISG20L2, SMARCE1, SLC35E2A, TSPAN3, DIXDC1, STRIP1, SRP19,
TRBJ2-3, FKBP3, CD74, SEC14L1, NLGN1, SPRY2, BRAP, NOVA2, ACAA1, PATZ1, SMARCAD1, PDHB, NIT1, CT55, APOBEC4, USB1, VAT1L, RHPN1, SYS1-DBNDD2, USP2, EIF2AK4, PPIB, ZNF761, PSME1, CRELD1,
SNED1, KCNMA1, SLIT3, ATP6V1G2, PIAS3, EEIG2, ZFP36L1, LDLRAD4, PDZD7, SF3B6, FUBP1, CPEB1, PLLP, LSP1, QRSL1, P3H4, IRAK1BP1, IGF2BP2, TUFT1, WAPL, WASHC2C, LRP5, ICAM5, EAF2, MFSD8,
TRIQK, CCDC74B, ZNF23, NPIPB2, FCRLB, MAP3K2, ADSS1, DDAH1, DDX47, GLB1L3, UPF2, B3GNT4, EPM2A, G2E3, CREBZF, ZNF670-ZNF695, WNT7B, ZNHIT3, SAFB2, EIF5, ZFX, MDH2, GPR3, MED18, SIRT5,
MPZL2, ARRB2, BLOC1S2, CDC42EP5, PEX13, NFS1, HSPB9, CHMP3, SLC7A5, ATOH8, PPP1R3D, CSNK1A1, SPICE1, LYPD3, LCOR, CLCN1, NUDT15, LHPP, FGF18, HS1BP3, SLC25A22, LSM1, HBZ, DCLRE1A, BUB1,
WT1, PREB, ZBED8L, ZNF250, NAA35, SRP68, CNIH3, SLC46A1, AMN1, CDC42SE2, ARNT2, CCDC13, C1QL1, ZNF792, RUSC2, SH3BP4, N4BP2, C1QTNF3-AMACR, ARL4D, LDLR, ROGDI, CDC40, EVI5L, LAMP1, GLRX3,
EPHB6, ATP9A, UNC5C, PSMG1, CCDC42, MOV10L1, LPAR1, FGF22, SBF2, OGG1, ZCCHC18, PTPN5, USP38, EPB41, TTC34, NKAPD1, DNAL1, ERGIC1, CNGA1, AHDC1, EML2, PUS1, PIPOX, RGL1, ADAMTS7,
KLF11, SLC22A11, UEVLD, ATXN7L2, AGXT, TMED2, MAP3K7, RPS24, LHX2, RNF208, ARHGAP8, PTCHD1, RPL28, TIA1, HEXIM1, SMIM8, CDK12, VASH1, NDUFA6, HOXB3, DAO, LYPD6, BRI3, NDST2, GPT,
FAM13A, KREMEN1, C9orf78, RPH3AL, ALKBH4, SLC30A3, N4BP3, STEAP2, TLN2, FAM20C, ZNF391, CCDC149, HCCS, NT5DC1, CEMIP2, SCUBE1, EPHX2, ANKRD10, OSGEPL1, STAT3, VXN, SRSF8, RBMXL1, TRBV13, BRD4,
QTGAL, TBKBP1, CLIC1, HOOK1, RPS6KB2, NUP107, GEMIN4, GALC, TMED5, NTM, STMN1, NDUFB9, ZNF417, AGBL3, PRR16, GANAB, UFSP2, WTAP, MYH9, EFCAB11, TMEM86A, GCC1, CCDC92, SYNC, PIEZO2,
ZCCHC4, DRC2, KIF21B, PCNA, PAXIP1, CHMP4A, SLC27A4, NDST3, SLC12A8, XBP1, HECA, INPP5D, SLC22A15, TOMM40L, SPESP1, PAK6, TMEM120A, CDC42EP3, CT45A1, TMX1, PSMB10, AQP3, SPATS2, JMJD4, MDFI,
CATSPER1, CFAP276, TULP4, TRIM33, FZD8, PIGC, NPM2, FANCA, FOXJ3, METRNL, MMACHC, TGFBI, TRAF2, MTNR1A, SLC30A1, ZNF429, PRSS41, PDSS1, NACC1, CYP4X1, PPP2R1A, CMTM4, TAGLN2, RBM24, UBE2V1,
SYTL4, RPL39L, TJP3, BIRC3, MRE11, MTRF1, APOBEC3F, PEX11B, C2CD4C, RCAN1, TRIM43B, FAM131A, PTGIS, DCLK1, AHRR, BEND6, CIMIP2C, SNAPIN, RCCD1, SLC37A2, RNF10, KIAA0753, ZBTB2, RARS1, FAM217A,
IFT43, ZNF850, ZNF517, OSGEP, USP7, PPP2R2A, EPS15, ITGAE, ZNF827, RNASEH2C, TRIM46, WDR45, DEMA1, SRRT, ABCG8, RASSF3, IQUB, PKDCC, TIMMDC1, MRPL13, EBPL, NOA1, MAML3, ERVMER34-1, FASTK,
RARG, DIPK1B, NDUFV3, PFDN5, BMAL1, FRMPD1, ANO9, BRD3, EVA1A, RAET1E, MUS81, CHD1, GARIN5A, ZNF43, ERVK3-1, EGLN2, FRMD4A, ZBTB1, SLIT2, NHLRC1, ANKRD16, SLC39A11, TMBIM4, N4BP1, PCK2,
PDE4B, TMC5, ODF2L, DLEU1, IFT22, PBDC1, USP54, PGAM1, RAB44, GIGYF2, ARPC3, SIRPG, RNF115, CDKN1B, AATF, SARAF, TLCD3A, CHCT1, TMEM135, CDKN2D, METAP1, FLYWCH2, RBM45, CCDC14, ZNF207,
CALHM6, GNB4, TASP1, RAB41, GAMT, ABCA5, ZNF239, ZNF331, NT5DC2, LIME1, STX2, STARD10, UPK3A, NCAPH2, NEDD4L, EFNA3, GNAO1, CACNA2D4, NGLY1, HDAC4, ART5, CREBBP, RNF39, UFSP1, SLC5A3,
GPX4, COPS7A, CCDC174, LIMA1, BCAT2, MAPRE1, GLMP, PITX3, ADAM11, SPOUT1, ATF6, TRAJ49, TUBB2A, VWA5A, ARFGEF1, USP31, DLAT, DUSP23, LRRC2, HYAL1, APBB2, ARHGEF2, TNS3, ARHGAP45, MVD,
PMM1, HSPBP1, RGS22, CD70, ACTN3, ZNF697, PEDS1-UBE2V1, SYNCRIP, TMOD1, PPP1CA, SPCS2, ARHGAP32, SVEP1, DPH6, MKRN2OS, FGD3, NUDCD1, TOR1A, CPB1, RHOH, RAB3B, CDCA8, NOSIP, DNAJC14, SELENOK
